Organism: Homo sapiens
Source: CellMarker 2.0
Tissue: Fetal kidney
Condition: normal

Marker genes (4):
- LUM (lumican): experiment (PMID 31604275)
- PDGFRB (platelet derived growth factor receptor beta): experiment (PMID 31604275)
- PRELP (proline and arginine rich end leucine rich repeat protein): experiment (PMID 31604275)
- TNC (tenascin C): experiment (PMID 31604275)

Cell type: Stromal cell, Fetal kidney
Cell Ontology: CL:0000499
Papers: Spatiotemporal immune zonation of the human kidney. Science (New York, N.Y.) 2019 (PMID 31604275)
